Hepatitis C virus (isolate JK046): curated Gene Ontology annotations
Source: UniProt-GOA
Evidence codes: ISS sequence or structural similarity

ATP hydrolysis activity (molecular function, GO:0016887)
- Q68798 (Genome polyprotein): enables, ISS

ribonucleoside triphosphate phosphatase activity (molecular function, GO:0017111)
- Q68798: enables, ISS

host cell cytoplasm (cellular component, GO:0030430)
- Q68798: located in, ISS

host cell endoplasmic reticulum membrane (cellular component, GO:0044167)
- Q68798: located in, ISS

host cell lipid droplet (cellular component, GO:0044186)
- Q68798: located in, ISS

host cell mitochondrial membrane (cellular component, GO:0044191)
- Q68798: located in, ISS

host cell mitochondrion (cellular component, GO:0033650)
- Q68798: located in, ISS

host cell nucleus (cellular component, GO:0042025)
- Q68798: located in, ISS

host cell plasma membrane (cellular component, GO:0020002)
- Q68798: located in, ISS
